Organism: Arabidopsis thaliana
Source: Gene Ontology annotations
Aspect: molecular function
Evidence codes: IEA electronic annotation

Genes annotated directly (1):
- HDA14 (histone deacetylase 14): enables, IEA

GO term: arylalkyl acylamidase activity
Catalysis of the reaction: H2O + N-acetylarylalkylamine = acetate + arylalkylamine.
Identifier: GO:0047416
Parent terms: is a hydrolase activity, acting on carbon-nitrogen (but not peptide) bonds, in linear amides
